Phenotype: normal histone H3-K9 acetylation at centromere inner repeat during vegetative growth
Species: Schizosaccharomyces pombe
Database: PomBase single-locus phenotype annotations
Description: A cellular process phenotype observed in the vegetative growth phase of the life cycle in which acetylation of lysine at position 9 of histone H3 in centromere inner repeat regions is normal (i.e. indistinguishable from wild type).
Identifier: FYPO:0006816
Synonyms: normal histone H3-K9 acetylation at centromere imr during vegetative growth; normal histone H3-K9 acetylation at centromere inner repeat region during vegetative growth; normal histone H3K9 acetylation at centromere inner repeat during vegetative growth
Parent terms: is a normal histone H3-K9 acetylation during vegetative growth

Genes whose perturbation gives this phenotype (1):
- mlo3 (RNA-binding protein Mlo3): mlo3delta (deletion, Chromatin immunoprecipitation experiment) PMID:30652128
